Gene list: G49739MP
Species: Homo sapiens
Database: Harmonizome dataset GlyGen Glycosylated Proteins
Link: https://glygen.org/glycan/G49739MP
Set type: glycan
Association: protein-ligand (chemical) associations curated from protein association studies
Measurement: association by literature curation

Genes (9):
- ACE2 (angiotensin converting enzyme 2)
- APOD (apolipoprotein D)
- ATRN (attractin)
- C4BPA (complement component 4 binding protein alpha)
- LAMP1 (lysosome associated membrane protein 1)
- LUM (lumican)
- SGCG (sarcoglycan gamma)
- TIGD6 (tigger transposable element derived 6)
- UMOD (uromodulin)
